# nasal type extranodal NK/T-cell lymphoma

Organism: Xenopus tropicalis
Source: Alliance of Genome Resources disease annotations
Evidence codes: IEA electronic annotation

A mature T-cell and NK-cell lymphoma that is characterized by an often angiocentric and angiodestructive cellular infiltrate composed of EBV positive NK/T cells.

Associated genes (6):
- cd274 (CD274 molecule): marker via orthology, IEA based on CD274 (Hsa)
- fas (Fas cell surface death receptor): implicated via orthology, IEA based on FAS (Hsa)
- gpx3 (glutathione peroxidase 3): marker via orthology, IEA based on GPX3 (Hsa)
- prdm1 (PR domain 1): marker via orthology, IEA based on PRDM1 (Hsa)
- stat3 (signal transducer and activator of transcription 3 gene 1): marker via orthology, IEA based on STAT3 (Hsa)
- stat3.2 (signal transducer and activator of transcription 3, gene 2): marker via orthology, IEA based on STAT3 (Hsa)

Identifier: DOID:0080797
Synonyms: extranodal NK-T-cell lymphoma; Extranodal NK T Cell Lymphoma, Nasal; Extranodal NK T Cell Lymphoma, Nasal and Nasal Type; Extranodal NK-T-Cell Lymphomas
Parent terms: is a mature T-cell and NK-cell lymphoma; is a T-cell non-Hodgkin lymphoma; is a nasal cavity cancer
